Organism: Canis lupus familiaris
Source: Gene Ontology annotations
Aspect: biological process
Evidence codes: IEA electronic annotation

Genes annotated directly (1):
- POLR1A (RNA polymerase I subunit A): involved in, IEA

GO term: negative regulation of protein localization to nucleolus
Any process that stops, prevents or reduces the frequency, rate or extent of protein localization to nucleolus.
Identifier: GO:1904750
Synonyms: down regulation of protein localisation in nucleolus; down regulation of protein localisation to nucleolus; down regulation of protein localization in nucleolus; down regulation of protein localization to nucleolus; down-regulation of protein localisation in nucleolus; down-regulation of protein localisation to nucleolus
Parent terms: is a negative regulation of protein localization to nucleus; is a regulation of protein localization to nucleolus
Regulates: negatively regulates protein localization to nucleolus
